amine metabolic process
Candida albicans SC5314, Gene Ontology annotations

The chemical reactions and pathways involving any organic compound that is weakly basic in character and contains an amino or a substituted amino group. Amines are called primary, secondary, or tertiary according to whether one, two, or three carbon atoms are attached to the nitrogen atom.

Identifier: GO:0009308
Synonyms: amine metabolism; cellular amine metabolic process
Parent terms: is a metabolic process
Child terms with annotated genes: biogenic amine metabolic process (14); amine biosynthetic process (12); amine catabolic process (2); cytokinin metabolic process (1)
Aspect: biological process
Evidence codes: IBA biological aspect of ancestor; IEA electronic annotation; IMP mutant phenotype

Genes annotated directly (4):
- AMO2 (Amo2p): acts upstream of or within, IEA | involved in, IBA
- GBU1: acts upstream of or within, IMP PMID:32788384
- AMO1 (Amo1p): acts upstream of or within, IEA | involved in, IBA
- AGT1: acts upstream of or within, IMP PMID:32788384

Further genes annotated to more specific terms (13):
SPE3, PRS1, CAALFM_CR04870CA, TRP2, SPE2, CAALFM_C301280WA, CAALFM_C113330CA, TRP4, TRP1, TRP5, SPE1, TRP3, CAALFM_C302180CA
